GOMF_SIGNAL_PEPTIDASE_ACTIVITY
Mus musculus, MSigDB 2026.2.Mm, GO molecular function

signal peptidase activity

Exact source: GO:0009003

Members (5):
Pmpcb, Sec11c, Sec11a, Furin, Immp2l
